glyceraldehyde-3-phosphate biosynthetic process
Xenopus tropicalis, Gene Ontology annotations

The chemical reactions and pathways resulting in the formation of glyceraldehyde-3-phosphate, an important intermediate in glycolysis.

Identifier: GO:0046166
Synonyms: glyceraldehyde 3-phosphate biosynthesis; glyceraldehyde 3-phosphate biosynthetic process; glyceraldehyde-3-phosphate anabolism; glyceraldehyde-3-phosphate biosynthesis; glyceraldehyde-3-phosphate formation; glyceraldehyde-3-phosphate synthesis
Parent terms: is a glyceraldehyde-3-phosphate metabolic process; is a aldehyde biosynthetic process; is a organophosphate biosynthetic process; is a carbohydrate derivative biosynthetic process
Aspect: biological process
Evidence codes: IBA biological aspect of ancestor; ISS sequence or structural similarity

Genes annotated directly (1):
- tpi1 (triosephosphate isomerase 1): acts upstream of or within, ISS | involved in, IBA
